Organism: Rattus norvegicus
Source: Rat Genome Database disease ontology annotations
Evidence codes: ISO sequence orthology

Genes annotated directly (1):
- Mertk (MER proto-oncogene, tyrosine kinase): ISO from OMIM; ISO from ClinVar PMID:11062461

Disease: retinitis pigmentosa 38
A retinitis pigmentosa that has material basis in mutation in the MERTK gene on chromosome 2q13.
Identifier: DOID:0110367
Synonyms: progressive retinal atrophy, MERTK-related; ROD-CONE DYSTROPHY, CHILDHOOD-ONSET; RP38
Parent terms: is a autosomal recessive disease; is a retinitis pigmentosa
